Gene list: 5-hydroxyflavone
Species: Homo sapiens
Database: Harmonizome dataset CTD Gene-Chemical Interactions
Link: http://ctdbase.org/detail.go?type=chem&acc=C062711
Set type: chemical
Association: gene-chemical associations by manual literature curation
Measurement: association by literature curation

Genes (7):
CYP1A1, CYP1A2, CYP1B1, CYP2C9, CYP3A4, NOS2, PKM
